Organism: Mus musculus
Source: Alliance of Genome Resources curated wild-type expression (part 1 of 3)
Aspect: anatomical structure

Genes expressed here (1193):
- 0710001D07Rik: (TS28, RNA in situ) PMID:15226823
- 1110065P20Rik: (TS28, RNA in situ) PMID:15226823
- 1810009A15Rik: (TS28, RNA in situ) PMID:15226823
- 2410004B18Rik: (TS28, RNA in situ) PMID:15226823
- 2810037O22Rik: (TS28, RNA in situ) PMID:15226823
- 4930447C04Rik: (TS28, RNA in situ) PMID:15703187
- 4930533K18Rik: (TS28, RNA in situ) PMID:15226823
- 4933409K07Rik: (TS28, RNA in situ) PMID:16110338
- A030001O10Rik: (TS28, RNA in situ) PMID:15226823
- A830039N20Rik: (TS28, RNA in situ) PMID:15226823
- A930003A15Rik: (TS28, RNA in situ) PMID:15226823
- A930004D18Rik: (TS28, RNA in situ) PMID:15226823
- A930005G22Rik: (TS28, RNA in situ) PMID:15226823
- A930036K24Rik: (TS28, RNA in situ) PMID:15226823; (TS27, RNA in situ) PMID:15226823
- Aak1: (TS28, RNA in situ) PMID:15226823
- Aamdc: (TS28, RNA in situ) PMID:15226823
- Abca13 (ATP-binding cassette, sub-family A member 13): (TS28, RNA in situ) PMID:31609468; (TS24, RNA in situ) PMID:31609468; 1 more
- Abca2: (TS28, RNA in situ) PMID:15226823
- Abcc8: (TS28, RNA in situ) PMID:22407321
- Abcf1: (TS28, knock-in reporter) PMID:28542262
- Abcf2: (TS28, RNA in situ) PMID:15226823
- Abcg1: (TS28, knock-in reporter) PMID:19633360
- Abcg4: (TS28, knock-in reporter) PMID:19633360
- Abhd14a: (TS28, RNA in situ) PMID:15226823
- Abi1: (TS28, RNA in situ) PMID:15226823
- Abl1: (TS28, RNA in situ) PMID:15226823
- Acin1: (TS27, RNA in situ) PMID:15226823; (TS28, RNA in situ) PMID:15226823
- Ackr1: (TS28, RNA in situ) PMID:15226823; (TS27, RNA in situ) PMID:15226823
- Adam11: (TS28, RNA in situ) PMID:12088751
- Adamts18: (TS28, RNA in situ) PMID:22407321
- Adamts5: (TS28, knock-in reporter)
- Adar: (TS28, RNA in situ) PMID:15226823
- Adcy2: (TS28, RNA in situ) PMID:17229090
- Adcy5: (TS28, RNA in situ) PMID:17229090
- Adcy8: (TS28, RNA in situ) PMID:17229090
- Adgrb2: (TS28, knock-in reporter)
- Adgre5: (TS28, knock-in reporter)
- Adgrg1: (TS28, RNA in situ) PMID:15226823
- Adipor2: (TS28, knock-in reporter)
- Adnp2: (TS28, RNA in situ) PMID:15226823
- Adsl: (TS28, RNA in situ) PMID:31609468; (TS24, RNA in situ) PMID:31609468; 1 more
- Afdn: (TS26, immunohistochemistry) PMID:10704870
- Agpat3: (TS28, RNA in situ) PMID:15226823
- Agpat5: (TS28, RNA in situ) PMID:15226823
- Agrn: (TS28, RNA in situ) PMID:15226823; (TS27, RNA in situ) PMID:15226823
- AI426330: (TS28, RNA in situ) PMID:15226823
- Aifm1: (TS28, immunohistochemistry) PMID:21705688
- Aldh3b3: (TS28, RNA in situ) PMID:15226823
- Alg3: (TS28, RNA in situ) PMID:15226823
- Amer1: (TS26, RNA in situ) PMID:20503382
- Amer3: (TS26, RNA in situ) PMID:20503382
- Amfr: (TS28, RNA in situ) PMID:15226823; (TS27, RNA in situ) PMID:15226823
- Anapc13: (TS24, RNA in situ) PMID:31609468; (TS28, knock-in reporter) PMID:31609468; 2 more
- Ankrd33: (TS28, RNA in situ) PMID:15226823
- Ankrd33b (ankyrin repeat domain 33B): (TS28, RNA in situ) PMID:15226823
- Anks3: (TS28, RNA in situ) PMID:15226823
- Anp32e: (TS28, RNA in situ) PMID:15226823
- Ap4e1: (TS28, RNA in situ) PMID:31609468; (TS24, RNA in situ) PMID:31609468; 1 more
- Apc: (TS28, RNA in situ) PMID:15226823
- Aph1a: (TS27, RNA in situ) PMID:31609468; (TS28, RNA in situ) PMID:31609468; 1 more
- Appl2: (TS28, RNA in situ) PMID:15226823
- Araf: (TS28, RNA in situ) PMID:15226823
- Arfgap2: (TS28, RNA in situ) PMID:15226823
- Arhgap11a: (TS28, RNA in situ) PMID:15226823; (TS27, RNA in situ) PMID:15226823; 1 more
- Arhgap23: (TS28, RNA in situ) PMID:31609468; (TS24, RNA in situ) PMID:31609468; 1 more
- Arhgap27 (Rho GTPase activating protein 27): (TS28, RNA in situ) PMID:15226823
- Arhgef25: (TS28, immunohistochemistry) PMID:21663592
- Arl3: (TS28, RNA in situ) PMID:15226823
- Arln: (TS28, RNA in situ) PMID:15226823; (TS27, RNA in situ) PMID:15226823
- Arnt: (TS27, RNA in situ) PMID:12502753; (TS25, RNA in situ) PMID:12502753
- Arnt2: (TS25, RNA in situ) PMID:12502753
- Arrdc3: (TS26, RNA in situ) PMID:15226823; (TS28, RNA in situ) PMID:15226823
- Arsg: (TS28, RNA in situ) PMID:15226823
- Ascl1: (TS27, RNA in situ) PMID:8217843
- Asf1b: (TS28, RNA in situ) PMID:15226823; (TS27, RNA in situ) PMID:15226823
- Atat1 (alpha tubulin acetyltransferase 1): (TS27, RNA in situ) PMID:15226823; (TS26, RNA in situ) PMID:15226823; 1 more
- Atf2: (TS28, RNA in situ) PMID:15226823
- Atp1b2: (TS28, RNA in situ) PMID:15226823
- Atp6ap2: (TS28, RNA in situ) PMID:15226823; (TS26, RNA in situ) PMID:15226823
- Atp6v0e: (TS28, RNA in situ) PMID:15226823
- Atp6v1b2: (TS28, RNA in situ) PMID:15226823
- Atp8a1: (TS28, knock-in reporter)
- Atp9a: (TS28, RNA in situ) PMID:11015572
- Atxn7: (TS28, immunohistochemistry) PMID:12039035
- Atxn7l3b: (TS28, RNA in situ) PMID:15226823; (TS26, RNA in situ) PMID:15226823; 1 more
- AW125320: (TS28, RNA in situ) PMID:15226823
- AW490107: (TS28, RNA in situ) PMID:15226823
- Axin1: (TS28, RNA in situ) PMID:15226823
- Axl: (TS28, knock-in reporter)
- B130021B11Rik: (TS27, RNA in situ) PMID:19449303
- B3galt2: (TS28, knock-in reporter)
- B3galt5: (TS28, knock-in reporter)
- B4galt7: (TS28, RNA in situ) PMID:15226823; (TS27, RNA in situ) PMID:15226823
- B930025B16Rik: (TS28, RNA in situ) PMID:15226823
- B930036G03Rik: (TS28, RNA in situ) PMID:15226823
- B930093H17Rik: (TS28, RNA in situ) PMID:15226823
- Bacc1: (TS28, RNA in situ) PMID:15226823
- Barhl2: (TS27, immunohistochemistry) PMID:14998930; (TS25, immunohistochemistry) PMID:14998930; 2 more
- Baz2a: (TS28, RNA in situ) PMID:15226823
- BB283400: (TS28, RNA in situ) PMID:15226823
- Bbox1: (TS28, RNA in situ) PMID:31609468; (TS24, RNA in situ) PMID:31609468; 2 more
- Bbs2: (TS28, RNA in situ) PMID:15226823
- BC023719: (TS28, RNA in situ) PMID:15226823
- Bcar1 (breast cancer anti-estrogen resistance 1): (TS28, RNA in situ) PMID:15226823
- Bcl2: (TS28, immunohistochemistry) PMID:8030757
- BE949265: (TS28, RNA in situ) PMID:15226823
- Bhlhe22: (TS28, RNA in situ) PMID:15226823; (TS28, RNA in situ) PMID:24148613; 2 more
- Bin1 (bridging integrator 1): (TS27, RNA in situ) PMID:15226823
- Birc5: (TS28, RNA in situ) PMID:15226823
- Bltp1: (TS28, RNA in situ) PMID:15226823
- Bmp6: (TS28, RNA in situ) PMID:15226823
- Bmp7: (TS28, RNA in situ) PMID:15226823
- Bnip3l (BCL2/adenovirus E1B interacting protein 3-like): (TS28, RNA in situ) PMID:15226823
- Brd2: (TS28, RNA in situ) PMID:15226823
- Brd4 (bromodomain containing 4): (TS28, RNA in situ) PMID:15226823
- Brd7: (TS28, RNA in situ) PMID:15226823
- Brsk2: (TS26, RNA in situ) PMID:15226823; (TS28, RNA in situ) PMID:15226823; 1 more
- Bsg: (TS28, RNA in situ) PMID:9572580; (TS28, immunohistochemistry) PMID:15037112
- Bsn (bassoon): (TS26, RNA in situ) PMID:15226823; (TS27, RNA in situ) PMID:15226823; 1 more
- Btbd17: (TS28, RNA in situ) PMID:15226823
- Btbd9: (TS28, RNA in situ) PMID:15226823
- Btf3l4 (basic transcription factor 3-like 4): (TS28, RNA in situ) PMID:15226823; (TS27, RNA in situ) PMID:15226823
- Btg1: (TS28, RNA in situ) PMID:15226823
- Btg2: (TS28, RNA in situ) PMID:15226823
- C1qtnf4: (TS28, RNA in situ) PMID:15226823
- Ca2: (TS28, RNA in situ) PMID:15226823
- Cabp4: (TS28, RNA in situ) PMID:15226823
- Cacna1c: (TS28, knock-in reporter)
- Cacna1d: (TS26, RNA in situ) PMID:19959638; (TS28, RNA in situ) PMID:19959638
- Cacnb2: (TS28, RNA in situ) PMID:15226823; (TS27, RNA in situ) PMID:15226823; 1 more
- Cacng3: (TS28, knock-in reporter)
- Cacng4 (calcium channel, voltage-dependent, gamma subunit 4): (TS28, knock-in reporter); (TS28, RNA in situ) PMID:15226823; 1 more
- Cadm1: (TS28, RNA in situ) PMID:15226823
- Cadm3: (TS28, knock-in reporter) PMID:19036974
- Cadps: (TS28, RNA in situ) PMID:15226823; (TS27, RNA in situ) PMID:15226823
- Calb1: (TS26, immunohistochemistry) PMID:12619134; (TS28, immunohistochemistry) PMID:27402841; 12 more
- Calb2: (TS26, immunohistochemistry) PMID:12619134; (TS28, immunohistochemistry) PMID:17729288; 4 more
- Camk1: (TS28, RNA in situ) PMID:31609468; (TS27, RNA in situ) PMID:31609468; 1 more
- Camk1d: (TS28, RNA in situ) PMID:15226823; (TS27, RNA in situ) PMID:15226823; 1 more
- Camk2d: (TS27, RNA in situ) PMID:15226823
- Capn7: (TS28, knock-in reporter)
- Carf: (TS28, RNA in situ) PMID:15226823
- Cartpt (CART prepropeptide): (TS27, RNA in situ) PMID:15226823; (TS28, RNA in situ) PMID:15226823
- Casp3: (TS24, immunohistochemistry) PMID:19805139; (TS26, immunohistochemistry) PMID:19805139; 3 more
- Cbx1: (TS28, RNA in situ) PMID:15226823
- Cbx2: (TS27, RNA in situ) PMID:15226823; (TS28, RNA in situ) PMID:15226823
- Cbx3: (TS28, RNA in situ) PMID:15226823
- Ccar2: (TS28, RNA in situ) PMID:15226823; (TS27, RNA in situ) PMID:15226823
- Ccdc126: (TS28, RNA in situ) PMID:15226823
- Ccdc136: (TS28, RNA in situ) PMID:26965927; (TS28, knock-in reporter) PMID:26965927
- Ccdc43: (TS28, RNA in situ) PMID:15226823
- Ccdc47: (TS28, RNA in situ) PMID:15226823
- Ccl6: (TS27, RNA in situ) PMID:15226823; (TS28, RNA in situ) PMID:15226823
- Ccm2: (TS28, RNA in situ) PMID:16455310
- Ccn2 (cellular communication network factor 2): (TS28, RNA in situ) PMID:22407321
- Ccnd1: (TS28, RNA in situ) PMID:15226823; (TS27, RNA in situ) PMID:15226823
- Ccnd2: (TS28, RNA in situ) PMID:15226823
- Ccnd3: (TS28, immunohistochemistry) PMID:30146259; (TS28, immunohistochemistry) PMID:23714736; 2 more
- Ccni: (TS28, RNA in situ) PMID:15226823
- Ccnk: (TS27, RNA in situ) PMID:15226823; (TS28, RNA in situ) PMID:15226823
- Ccnq: (TS28, RNA in situ) PMID:15226823
- Ccz1: (TS27, RNA in situ) PMID:15226823; (TS28, RNA in situ) PMID:15226823
- Cd24a: (TS28, RNA in situ) PMID:15226823; (TS26, RNA in situ) PMID:15226823
- Cd59a (CD59a antigen): (TS28, RNA in situ) PMID:15226823
- Cdca2: (TS28, RNA in situ) PMID:15226823
- Cdh11: (TS27, RNA in situ) PMID:15226823; (TS28, RNA in situ) PMID:15226823; 1 more
- Cdh2 (cadherin 2): (TS28, RNA in situ) PMID:12126948
- Cdh20: (TS27, RNA in situ) PMID:10433813; (TS28, RNA in situ) PMID:10433813
- Cdh4: (TS28, RNA in situ) PMID:15226823
- Cdh8: (TS28, RNA in situ) PMID:25126785; (TS28, knock-in reporter) PMID:25126785
- Cdh9: (TS28, RNA in situ) PMID:25126785; (TS28, knock-in reporter) PMID:25126785
- Cdk5r1: (TS28, RNA in situ) PMID:15226823
- Cdk5r2: (TS28, RNA in situ) PMID:15226823
- Cdk5rap3: (TS28, RNA in situ) PMID:15226823
- Cdkn1b: (TS28, RNA in situ) PMID:15226823; (TS28, immunohistochemistry) PMID:16012758
- Cdr2: (TS28, RNA in situ) PMID:15226823
- Cds1: (TS28, RNA in situ) PMID:15226823
- Cds2: (TS28, RNA in situ) PMID:16023307
- Cebpa (CCAAT/enhancer binding protein alpha): (TS28, RNA in situ) PMID:15226823
- Celf3: (TS27, RNA in situ) PMID:15226823; (TS26, RNA in situ) PMID:15226823; 1 more
- Celsr2 (cadherin, EGF LAG seven-pass G-type receptor 2): (TS28, knock-in reporter)
- Cenpk (centromere protein K): (TS27, RNA in situ) PMID:15226823; (TS26, RNA in situ) PMID:15226823; 1 more
- Cenpt: (TS28, RNA in situ) PMID:15226823
- Cenpw: (TS28, RNA in situ) PMID:15226823
- Cep164: (TS28, RNA in situ) PMID:15226823
- Cerkl: (TS28, immunohistochemistry) PMID:23142158
- Cfap144: (TS28, RNA in situ) PMID:30279523
- Cfap161: (TS28, RNA in situ) PMID:34172766
- Cfap20: (TS28, RNA in situ) PMID:15226823
- Cfap251: (TS28, RNA in situ) PMID:15226823
- Cfap36 (cilia and flagella associated protein 36): (TS28, RNA in situ) PMID:15226823
- Cga (glycoprotein hormones, alpha subunit): (TS28, RNA in situ) PMID:15226823
- Cgas: (TS28, RNA in situ) PMID:15226823
- Cgrrf1: (TS28, RNA in situ) PMID:15226823
- Chaf1b: (TS28, RNA in situ) PMID:15226823
- Chat: (TS27, immunohistochemistry) PMID:22407321; (TS28, immunohistochemistry) PMID:31609468; 5 more
- Chd7: (TS26, immunohistochemistry) PMID:36343670; (TS27, immunohistochemistry) PMID:36343670; 1 more
- Chga: (TS28, RNA in situ) PMID:15226823
- Chgb: (TS27, RNA in situ) PMID:15226823; (TS28, RNA in situ) PMID:15226823
- Chka: (TS26, RNA in situ) PMID:15226823; (TS28, RNA in situ) PMID:15226823; 1 more
- Chpt1: (TS24, RNA in situ) PMID:31609468; (TS27, RNA in situ) PMID:31609468; 1 more
- Chrm1: (TS28, RNA in situ) PMID:15226823
- Chrnb3: (TS27, RNA in situ) PMID:15226823; (TS28, RNA in situ) PMID:15226823; 1 more
- Chst14: (TS28, RNA in situ) PMID:15226823
- Ciao1 (cytosolic iron-sulfur protein assembly 1): (TS28, RNA in situ) PMID:15226823
- Cirbp: (TS26, RNA in situ) PMID:15226823; (TS28, RNA in situ) PMID:15226823
- Cited4: (TS28, RNA in situ) PMID:15226823
- Clec11a: (TS28, RNA in situ) PMID:15226823
- Clec2e: (TS28, RNA in situ) PMID:15226823
- Clip3: (TS28, RNA in situ) PMID:15226823; (TS27, RNA in situ) PMID:15226823
- Clk1: (TS28, RNA in situ) PMID:15226823
- Clk2: (TS28, RNA in situ) PMID:15226823; (TS26, RNA in situ) PMID:15226823; 1 more
- Clmb: (TS26, RNA in situ) PMID:15226823; (TS28, RNA in situ) PMID:15226823; 1 more
- Cln6: (TS27, RNA in situ) PMID:15226823; (TS28, RNA in situ) PMID:15226823
- Clpb: (TS28, RNA in situ) PMID:15226823
- Clstn1 (calsyntenin 1): (TS28, RNA in situ) PMID:15226823
- Cltb: (TS28, RNA in situ) PMID:15226823
- Cnbp: (TS28, RNA in situ) PMID:15226823
- Cnot4: (TS28, RNA in situ) PMID:15226823
- Cnot9: (TS28, RNA in situ) PMID:15226823; (TS27, RNA in situ) PMID:15226823
- Cntn1: (TS28, immunohistochemistry) PMID:17722031
- Col16a1: (TS28, RNA in situ) PMID:15226823; (TS27, RNA in situ) PMID:15226823
- Col22a1: (TS28, RNA in situ) PMID:15226823
- Col9a1 (collagen, type IX, alpha 1): (TS28, RNA in situ) PMID:11527931
- Commd5: (TS28, RNA in situ) PMID:15226823
- Copb2: (TS28, RNA in situ) PMID:15226823
- Copg2os2: (TS28, RNA in situ) PMID:17444492
- Cops6: (TS28, RNA in situ) PMID:15226823
- Cpe: (TS28, RNA in situ) PMID:15226823
- Cplx2: (TS28, RNA in situ) PMID:15226823; (TS27, RNA in situ) PMID:15226823; 1 more
- Cpsf6: (TS28, RNA in situ) PMID:15226823
- Cpsf7: (TS28, RNA in situ) PMID:15226823
- Crabp1: (TS28, RNA in situ) PMID:15226823
- Crb1: (TS28, RNA in situ) PMID:11744384
- Crebzf: (TS28, RNA in situ) PMID:15226823
- Crhbp: (TS28, RNA in situ) PMID:15226823
- Cript: (TS26, RNA in situ) PMID:15226823; (TS27, RNA in situ) PMID:15226823
- Crlf3: (TS28, RNA in situ) PMID:15226823
- Crocc (ciliary rootlet coiled-coil, rootletin): (TS28, RNA in situ) PMID:15226823
- Crx: (TS28, immunohistochemistry) PMID:11468275; (TS28, RNA in situ) PMID:15226823; 6 more
- Crxos: (TS28, RNA in situ) PMID:15703187
- Crym: (TS28, RNA in situ) PMID:15226823
- Csnk1a1: (TS28, RNA in situ) PMID:15226823
- Csnk2a1: (TS28, RNA in situ) PMID:15226823
- Cspg4: (TS24, RNA in situ) PMID:31609468; (TS27, RNA in situ) PMID:31609468; 2 more
- Csrp3 (cysteine and glycine-rich protein 3): (TS28, immunohistochemistry) PMID:22407321
- Ctbp2: (TS28, immunohistochemistry) PMID:21618221
- Ctsd: (TS28, immunohistochemistry) PMID:21648018; (TS28, RNA in situ) PMID:21648018
- Ctxn1: (TS28, RNA in situ) PMID:15226823
- Cul1: (TS28, RNA in situ) PMID:15226823
- Cul9: (TS28, RNA in situ) PMID:15226823
- Cygb: (TS27, RNA in situ) PMID:15226823
- Cyp11a1: (TS26, immunohistochemistry) PMID:14576192
- Cyp17a1: (TS26, immunohistochemistry) PMID:7588260
- Cyp1b1: (TS28, immunohistochemistry) PMID:17325023
- Cyp46a1: (TS28, immunohistochemistry) PMID:18241055; (TS28, RNA in situ) PMID:15226823
- Cyp7b1: (TS24, RNA in situ) PMID:31609468; (TS28, RNA in situ) PMID:31609468; 1 more
- Dab1: (TS28, RNA in situ) PMID:29361558
- Dach1: (TS24, RNA in situ) PMID:10502109; (TS27, RNA in situ) PMID:11804780; 1 more
- Dbn1: (TS27, immunohistochemistry) PMID:31609468; (TS24, RNA in situ) PMID:31609468; 4 more
- Dbp: (TS28, RNA in situ) PMID:15226823
- Dcc (DCC netrin 1 receptor): (TS24, RNA in situ) PMID:10843775; (TS26, RNA in situ) PMID:10843775
- Dclk1: (TS28, RNA in situ) PMID:15226823; (TS27, RNA in situ) PMID:15226823
- Ddah1: (TS28, RNA in situ) PMID:15226823
- Ddit3: (TS28, RNA in situ) PMID:15226823
- Ddit4: (TS28, RNA in situ) PMID:15226823
- Ddo: (TS28, RNA in situ) PMID:15226823
- Ddr1 (discoidin domain receptor family, member 1): (TS28, RNA in situ) PMID:15226823
- Deaf1: (TS28, RNA in situ) PMID:15226823
- Def8: (TS28, RNA in situ) PMID:15226823
- Dio2: (TS28, RNA in situ) PMID:15226823
- Dip2a: (TS28, knock-in reporter) PMID:26605542
- Dixdc1: (TS26, RNA in situ) PMID:15226823; (TS25, RNA in situ) PMID:16378754; 1 more
- Dkk3: (TS28, RNA in situ) PMID:15226823
- Dlg4: (TS28, RNA in situ) PMID:15226823; (TS27, RNA in situ) PMID:15226823
- Dll1: (TS28, RNA in situ) PMID:24148613
- Dll4: (TS28, knock-in reporter) PMID:15923152
- Dlx1: (TS28, RNA in situ) PMID:14769946
- Dlx2 (distal-less homeobox 2): (TS28, RNA in situ) PMID:14769946
- Dlx5: (TS28, RNA in situ) PMID:14769946
- Dmtf1: (TS28, RNA in situ) PMID:15226823
- Dnajc8: (TS27, RNA in situ) PMID:15226823; (TS28, RNA in situ) PMID:15226823
- Dohh: (TS28, RNA in situ) PMID:15226823; (TS26, RNA in situ) PMID:15226823; 1 more
- Dpm3: (TS28, RNA in situ) PMID:15226823
- Dpysl3: (TS28, RNA in situ) PMID:15226823; (TS27, RNA in situ) PMID:15226823; 1 more
- Dpysl4: (TS27, RNA in situ) PMID:15226823
- Dr1: (TS28, RNA in situ) PMID:15226823
- Dsn1: (TS28, RNA in situ) PMID:15226823
- Dst: (TS28, RNA in situ) PMID:15226823
- Dtna: (TS28, RNA in situ) PMID:15226823
- Dtx4: (TS28, RNA in situ) PMID:15226823
- Dusp26: (TS26, RNA in situ) PMID:15226823; (TS27, RNA in situ) PMID:15226823; 1 more
- Dusp6: (TS28, RNA in situ) PMID:22407321
- Dvl1: (TS28, RNA in situ) PMID:15226823
- Dvl2: (TS28, RNA in situ) PMID:15226823
- Dym (dymeclin): (TS28, RNA in situ) PMID:15226823
- Dynlt1b: (TS28, RNA in situ) PMID:15226823; (TS27, RNA in situ) PMID:15226823
- Ebf1 (early B cell factor 1): (TS27, immunohistochemistry) PMID:8756438; (TS28, RNA in situ) PMID:15226823; 3 more
- Ebf4: (TS28, RNA in situ) PMID:15226823
- Ebpl: (TS28, RNA in situ) PMID:15226823
- Ece1 (endothelin converting enzyme 1): (TS27, RNA in situ) PMID:15226823; (TS28, RNA in situ) PMID:15226823; 1 more
- Edc3: (TS28, RNA in situ) PMID:15226823
- Efcab14: (TS28, RNA in situ) PMID:15226823
- Egfl7: (TS28, RNA in situ) PMID:15226823
- Egr1: (TS28, RNA in situ) PMID:15226823
- Ehd1: (TS28, immunohistochemistry) PMID:10395801
- Ehmt2: (TS27, immunohistochemistry) PMID:20671280; (TS26, immunohistochemistry) PMID:20671280; 1 more
- Eif5: (TS28, RNA in situ) PMID:15226823
- Elavl3: (TS25, immunohistochemistry) PMID:19544586; (TS28, immunohistochemistry) PMID:19544586
- Elavl4: (TS28, immunohistochemistry) PMID:19544586; (TS25, immunohistochemistry) PMID:19544586
- Elf2 (E74-like factor 2): (TS28, RNA in situ) PMID:15226823
- Elovl4: (TS28, RNA in situ) PMID:15226823; (TS28, RNA in situ) PMID:12847421
- Emc7: (TS28, RNA in situ) PMID:15226823
- Eml2: (TS27, RNA in situ) PMID:31609468; (TS28, RNA in situ) PMID:31609468; 1 more
- Eml4: (TS28, RNA in situ) PMID:15226823
- Endod1: (TS28, RNA in situ) PMID:15226823; (TS26, RNA in situ) PMID:15226823
- Eno1: (TS28, RNA in situ) PMID:15226823
- Epb41: (TS28, RNA in situ) PMID:15226823
- Epb41l2: (TS28, RNA in situ) PMID:15226823
- Epc1: (TS28, RNA in situ) PMID:15226823
- Ephb1: (TS25, RNA in situ) PMID:12971893
- Eppk1: (TS28, immunohistochemistry) PMID:20151282
- Epsti1 (epithelial stromal interaction 1): (TS28, RNA in situ) PMID:15226823
- Erbin: (TS28, RNA in situ) PMID:15226823
- Erc1: (TS27, RNA in situ) PMID:31609468; (TS24, RNA in situ) PMID:31609468; 1 more
- Ercc2: (TS28, RNA in situ) PMID:15226823
- Esd: (TS28, RNA in situ) PMID:15226823
- Esr1: (TS28, RNA in situ) PMID:15226823
- Esrra (estrogen related receptor, alpha): (TS28, RNA in situ) PMID:15226823; (TS28, knock-in reporter)
- Esrrb: (TS28, RNA in situ) PMID:15226823
- Esyt2: (TS24, RNA in situ) PMID:31609468; (TS28, RNA in situ) PMID:31609468; 1 more
- Etfb: (TS28, RNA in situ) PMID:15226823
- Etnk1: (TS28, RNA in situ) PMID:15226823
- Evl: (TS28, RNA in situ) PMID:15226823; (TS27, RNA in situ) PMID:15226823
- Eya2: (TS28, RNA in situ) PMID:15226823
- Eya3: (TS28, RNA in situ) PMID:15226823
- Ezh1: (TS28, RNA in situ) PMID:15226823; (TS27, RNA in situ) PMID:15226823; 1 more
- Ezh2: (TS26, immunohistochemistry) PMID:20671280; (TS27, immunohistochemistry) PMID:20671280; 1 more
- Fabp12 (fatty acid binding protein 12): (TS28, RNA in situ) PMID:15226823
- Fabp5: (TS28, RNA in situ) PMID:15226823
- Fam120a (family with sequence similarity 120, member A): (TS28, RNA in situ) PMID:15226823
- Fam169a: (TS28, RNA in situ) PMID:15226823
- Fam3c: (TS28, RNA in situ) PMID:15226823
- Fam53b (family with sequence similarity 53, member B): (TS28, RNA in situ) PMID:15226823
- Fancc: (TS28, RNA in situ) PMID:15226823
- Fance: (TS28, RNA in situ) PMID:15226823
- Fastkd1: (TS28, RNA in situ) PMID:15226823
- Fat3: (TS28, RNA in situ) PMID:17131403
- Fbl: (TS27, RNA in situ) PMID:15226823; (TS28, RNA in situ) PMID:15226823
- Fbxo27 (F-box protein 27): (TS28, RNA in situ) PMID:15226823
- Fbxw5 (F-box and WD-40 domain protein 5): (TS28, RNA in situ) PMID:15226823; (TS27, RNA in situ) PMID:15226823
- Fem1b: (TS27, RNA in situ) PMID:15226823
- Fezf2: (TS24, RNA in situ) PMID:26861874
- Fgf12: (TS27, RNA in situ) PMID:19449303
- Fgf3 (fibroblast growth factor 3): (TS28, knock-in reporter) PMID:31609468; (TS28, RNA in situ) PMID:15226823; 4 more
- Fgfr1: (TS28, RNA in situ) PMID:15226823
- Fgfr2: (TS28, RNA in situ) PMID:15226823
- Fhl1: (TS28, RNA in situ) PMID:15226823
- Fjx1: (TS28, RNA in situ) PMID:15226823
- Fmnl3: (TS28, RNA in situ) PMID:31609468; (TS24, RNA in situ) PMID:31609468; 1 more
- Foxk1: (TS28, immunohistochemistry) PMID:23714736; (TS27, immunohistochemistry) PMID:23714736
- Foxn4: (TS28, RNA in situ) PMID:15226823
- Fryl: (TS28, RNA in situ) PMID:15226823
- Ftl1: (TS28, RNA in situ) PMID:15226823; (TS27, RNA in situ) PMID:15226823
- Fut4: (TS28, immunohistochemistry) PMID:17729288
- Fzd1: (TS28, knock-in reporter); (TS28, RNA in situ) PMID:15226823
- Fzd2: (TS28, RNA in situ) PMID:15226823
- Fzd3: (TS28, RNA in situ) PMID:15226823
- Fzd4: (TS28, RNA in situ) PMID:15226823
- Fzd5: (TS28, RNA in situ) PMID:15226823
- Fzd6: (TS28, RNA in situ) PMID:15226823
- Fzd7: (TS28, RNA in situ) PMID:15226823
- Fzd8: (TS28, knock-in reporter)
- Fzd9: (TS28, RNA in situ) PMID:15226823
- G3bp1: (TS28, RNA in situ) PMID:15226823
- Gabbr1: (TS28, immunohistochemistry) PMID:14998930
- Gabrb3 (GABRB3, gamma-aminobutyric acid type A receptor subunit beta 3): (TS28, RNA in situ) PMID:15226823
- Gad1 (glutamate decarboxylase 1): (TS28, immunohistochemistry) PMID:17729288
- Gad2: (TS28, immunohistochemistry) PMID:17729288; (TS28, immunohistochemistry) PMID:24333658
- Gak (cyclin G associated kinase): (TS28, RNA in situ) PMID:15226823
- Gatad1: (TS27, RNA in situ) PMID:12062807; (TS28, RNA in situ) PMID:12062807
- Gba2: (TS27, RNA in situ) PMID:15226823; (TS28, RNA in situ) PMID:15226823; 1 more
- Gdi1 (GDP dissociation inhibitor 1): (TS27, RNA in situ) PMID:7543319; (TS24, RNA in situ) PMID:7543319
- Get4: (TS28, RNA in situ) PMID:15226823
- Gfap: (TS28, immunohistochemistry) PMID:36260151
- Glcci1: (TS28, RNA in situ) PMID:15226823
- Glg1: (TS28, RNA in situ) PMID:15226823
- Glis2 (GLIS family zinc finger 2): (TS28, RNA in situ) PMID:15226823
- Glra3: (TS28, knock-in reporter)
- Glul: (TS28, immunohistochemistry) PMID:21576358; (TS28, immunohistochemistry) PMID:20151282; 3 more
- Gm14290: (TS27, RNA in situ) PMID:15226823; (TS28, RNA in situ) PMID:15226823
- Gm2a: (TS28, RNA in situ) PMID:15226823; (TS26, RNA in situ) PMID:15226823; 1 more
- Gm6710 (predicted gene 6710): (TS28, RNA in situ) PMID:15226823
- Gmeb1: (TS28, RNA in situ) PMID:15226823
- Gmfb: (TS28, RNA in situ) PMID:15226823; (TS26, RNA in situ) PMID:15226823
- Gnai2: (TS28, RNA in situ) PMID:15226823
- Gnao1: (TS27, RNA in situ) PMID:15226823; (TS28, immunohistochemistry) PMID:24333658; 1 more
- Gng5: (TS28, RNA in situ) PMID:15226823; (TS26, RNA in situ) PMID:15226823
- Gorasp2: (TS28, RNA in situ) PMID:15226823
- Got2 (glutamatic-oxaloacetic transaminase 2, mitochondrial): (TS27, RNA in situ) PMID:15226823; (TS28, RNA in situ) PMID:15226823
- Gphn (gephyrin): (TS27, RNA in situ) PMID:15226823; (TS26, RNA in situ) PMID:15226823; 1 more
- Gpr19: (TS28, knock-in reporter)
- Gpr3: (TS28, knock-in reporter)
- Gpr37: (TS28, knock-in reporter); (TS28, RNA in situ) PMID:15226823
- Gpr6: (TS28, knock-in reporter)
- Gps1: (TS28, RNA in situ) PMID:15226823

Structure: retina inner nuclear layer
Identifier: EMAPA:19155
Synonyms: neural retina inner nuclear layer
Parent terms: part of retina nuclear layer
